Relations of Homo sapiens E2F7 in MSigDB transcription factor motif sets, through Pathway Commons

E2F7 has its expression controlled by E2F1; E2F4; RB1; TAL1; TCF3; TCF4; TFDP1; TFDP2.